# PMC2757648__F3

Organism: Homo sapiens
Source: Harmonizome dataset PFOCR Pathway Figure Associations 2024
Set type: pathway
Association: protein-pathway associations extracted from figures in published literature
Measurement: association by literature curation

Interferon response genes are coordinately upregulated relative to the rs17445836[G] allele of IRF8 (Pathway Figure Optical Character Recognition, )

Genes (29):
IFNA2, CHUK, PML, CTSS, IFIT1, CSF1R, LILRA2, S100A9, IRF7, IFIH1, TLR9, TLR4, AGER, MXD1, AOAH, SMAD3, GLI1, SOCS1, GPR65, IFIT2, IFNAR1, IRF5, SPI1, PIN1, NCF2,
INHBA, MX2, LRCH4, S100A8

Study: PMC2757648
Link: https://pfocr.wikipathways.org/figures/PMC2757648__F3.html
